Ebola virus VP24 messenger RNA (EV VP24 mRNA)
Therapeutic Target Database, clinical trial target

Gene: EV VP24 mRNA
Synonyms: rVP24 (mRNA); VP24 (mRNA); Reston VP24 (mRNA); Membrane-associated protein VP24 (mRNA)
Class: mRNA target
Function: Blocks the IFN-induced nuclear accumulation of host phosphorylated STAT1, by interacting with the STAT1-binding region of host importin alpha-1/KPNA1 protein, thereby inhibiting the latter. Without the activity of this protein, activated STAT1 would not enter the nucleus and be unable to activate IFN-induced genes. Plays a role in assembly of viral nucleocapsid and virion budding. May act as a minor matrix protein that plays a role in assembly of viral nucleocapsid and virion budding. Prevents the establishment of cellular antiviral state by blocking the interferon-alpha/beta (IFN-alpha/beta) and IFN-gamma signaling pathways.

Drugs by highest clinical status
Phase 1: AVI-7537; AVI-6002 (modulator); AVI-6003 (modulator)
